Organism: Xenopus tropicalis
Source: Gene Ontology annotations
Aspect: biological process
Evidence codes: IBA biological aspect of ancestor

Genes annotated directly (2):
- pirt (phosphoinositide interacting regulator of transient receptor potential channels): involved in, IBA
- tmem100 (transmembrane protein 100): involved in, IBA

Further genes annotated to more specific terms (1):
atpsckmt

GO term: regulation of sensory perception of pain
Any process that modulates the frequency, rate or extent of the sensory perception of pain, the series of events required for an organism to receive a painful stimulus, convert it to a molecular signal, and recognize and characterize the signal.
Identifier: GO:0051930
Parent terms: is a regulation of sensory perception
Regulates: regulates sensory perception of pain
Child terms with annotated genes: positive regulation of sensory perception of pain (1)
